Organism: Danio rerio
Source: ZFIN single-gene phenotypes, by affected structure or process
Aspect: biological process

Genes whose perturbation gives this phenotype (15):
- amh (anti-Mullerian hormone): (arrested) amh<ihb398/ihb398> (AB) ZDB-PUB-170913-7; (arrested) amh<ihb397/ihb397> (AB) ZDB-PUB-170913-7
- bmp15 (bone morphogenetic protein 15): (increased occurrence) WT + MO1-bmp15 ZDB-PUB-081008-17; (arrested) bmp15<uc31/uc31>; uc44Tg ZDB-PUB-160920-3
- bmpr1bb (bone morphogenetic protein receptor type 1Bb): (decreased occurrence) bmpr1bb<sw40/sw40> ZDB-PUB-110727-1
- buc (bucky ball): (process quality) buc<p106re/p106re> ZDB-PUB-090309-1
- cyp17a2 (cytochrome P450, family 17, subfamily A, polypeptide 2): (premature) cyp17a2<zf3680/zf3680> (AB) ZDB-PUB-220624-2
- gsdf (gonadal somatic cell derived factor): (disrupted) gsdf<b1279/b1279> ZDB-PUB-170901-4
- inha (inhibin subunit alpha): (disrupted) inha<umo19/umo19> (AB) ZDB-PUB-201015-9
- lepr (leptin receptor): (disrupted) lepr<sa12953/sa12953> ZDB-PUB-220210-10
- lhb (luteinizing hormone subunit beta): (process quality) lhb<zf592/zf592> ZDB-PUB-140923-17; (decreased occurrence) lhb<umo2/umo2> ZDB-PUB-141115-3; (process quality) lhb<zf592/+> ZDB-PUB-140923-17
- pgrmc1 (progesterone receptor membrane component 1): (disrupted) pgrmc1<ecu4/ecu4> ZDB-PUB-181016-9
- pgrmc2 (progesterone receptor membrane component 2): (decreased process quality) pgrmc2<ecu10/ecu10> ZDB-PUB-190714-8
- polg (polymerase (DNA directed), gamma): (disrupted) polg<sa9574/sa9574> ZDB-PUB-210121-11
- smad2 (SMAD family member 2): (decreased occurrence) WT + MO1-smad2 ZDB-PUB-081008-17
- star (steroidogenic acute regulatory protein): (arrested) star<ihb350/ihb350> ZDB-PUB-190724-5
- ybx1 (Y box binding protein 1): (decreased occurrence) ybx1<tsu3d5i/tsu3d5i> (TU) ZDB-PUB-180824-2

Phenotype: oocyte maturation
A developmental process, independent of morphogenetic (shape) change, that is required for an oocyte to attain its fully functional state. Oocyte maturation commences after reinitiation of meiosis commonly starting with germinal vesicle breakdown, and continues up to the second meiotic arrest prior to fertilization.
Identifier: GO:0001556
Parent terms: is a developmental process involved in reproduction; is a cell maturation; part of oocyte development
